Compound: PD134677
Species: Homo sapiens
Database: Probes & Drugs

Targets (6):
- MAP2K1 (mitogen-activated protein kinase kinase 1): biochemical pActivity 5.13
- KDR (kinase insert domain receptor): biochemical pActivity 4.73
- EGFR (epidermal growth factor receptor): biochemical pActivity 8.49
- AURKB (aurora kinase B): biochemical pActivity 5.21
- MAP2K2 (mitogen-activated protein kinase kinase 2): biochemical pActivity 5.13
- RAF1 (Raf-1 proto-oncogene, serine/threonine kinase): biochemical pActivity 4.76
